Organism: Homo sapiens
Source: ChEA3 tissue library, colon
Content: genes co-expressed with the factor in samples of this tissue

Co-expressed genes (300):
PPP1R15A ATF3 KLF4 FOSB CH507-42P11.8 JUND OTUD1 DUSP1 CSRNP1 FOS NFKBIZ ZFP36 NR4A1 EGR1 JUN SLC25A25 PLK3 YPEL5 NFKBIA TNFAIP3 PER1 MCL1 JUNB MIDN RHOB
IER2 PPP1R15B PLEKHG2 NCOA7 SOCS3 ZFP36L2 MYLIP SIK1 CD69 RGS1 ZC3H12A UBC DUSP8 FOSL2 PIM1 KDM2A RGCC TSC22D3 RALGDS SRSF5 HBEGF TCIM BTG1 PER2 KLF2
DUSP2 HERPUD1 C11orf96 HSPA1A EGR3 PIM3 THBD NPIPB3 DNAJB1 CXCL2 KDM6B PELI1 TSPYL2 LDLR IQCN GOLGA8A DLL1 CLK1 CITED2 NFIL3 PNRC1 ERN1 PTGER4 NPIPB5 B3GNT5
GARIN4 BTG2 PLEKHG1 RPL31P47 MAN2C1 DNAJA4 RAPGEF1 ELF3 APOLD1 FRMD4B TAMALIN RP11-231C14.4 FEM1C TLE1 AKAP17A IRS2 SGK1 HECA NXF1 ZFAND5 GTPBP1 NR4A2 RELB H6PD BCL2L11
FOXO1 MAP1LC3B CHMP1B SFMBT2 RP11-488L18.4 TPCN1 NRARP MRNIP ZNF703 ASTL ITPKC FBRS CXCR4 BHLHE40 MYADM IRF8 DNAH1 RAB11FIP1 DPPA5P4 PLEKHM1P1 MNT BRD4 CLDN4 TRAK1 HIPK1
JDP2 MAP3K8 PHF1 NFATC2 BRD2 REXO1 HSPA1B RNF19B KLF3 ETV6 ABR KLF9 ZMIZ1 ZFP36L1 ADM TTLL3 MINK1 NDEL1 PPTC7 MAPK8IP3 MAFK NPIPA1 MAN2A2 EEIG1 MAP3K11
HEXIM1 CCN1 PIK3C2B SPRY2 TMEM259 ZMIZ2 GAK TBC1D9 ETS2 COL14A1 IL1R1 IER5 LMNA PAN2 ARRDC3 SPATA2 ITSN2 GOLGA8B EGR2 KLF11 NFATC2IP MYO9B DNM2 MKNK2 FBXL14
TULP2 TUBGCP6 SRSF7 RNF19A PRDM2 MLXIP ID4 SH3TC1 RP11-779O18.2 HSPH1 ADCY4 IRF1 AHR TOB1 ARHGEF10L EDEM1 UGCG PHYKPL SPRY1 AEBP1 SRRM2 ARHGAP27 ZBTB10 NFKB2 FLT1
GLUL LTBP4 PFKFB3 SH2B3 MIDEAS NFKB1 JOSD1 CLDN5 LENG8 SH3PXD2A SRSF4 MYO18A ZSWIM6 ADAMTSL4 CCL3 FAM193A STAT3 PRDM1 A2M CDK11A POFUT2 ENGASE H1-10 DDIT3 CCNL2
KMT2B WDR26 SLCO2A1 H3-3B CCDC88C TOB2 TRAF4 EHBP1L1 BNIP5 MTMR9LP ZNF331 ADRA2B AC234582.2 ATG2A CMAHP JMJD7-PLA2G4B EFNB2 FAM193B SFRP2 SLC9A8 SUSD6 ARHGEF2 SLC38A10 ARHGEF7 RAD17P1
GADD45B NLRC5 AQP1 FLOT1 EP300 MT-CYB MICAL1 CENPUP2 ARL4A DYNLT4 ATXN7 LRRFIP1 WSB1 CD93 SOCS1 STING1 VPS39 SIN3B CYYR1 BICRA CAMTA2 CNOT12 NPIPB4 TSC2 IFRD1
PPP1R13B SEC16A PTPRB DAB2IP SMARCA2 STK17B RP13-228J13.6 STAB1 ICOSLG PPP1R2C BAG3 TNK2 BCL3 METRNL ADAMTS1 CREBBP MAFB SNRK DEPP1 TRPM4 ITPRIP NBL1 SGSM2 PFKL ADD1

Transcription factor: KLF6 (KLF transcription factor 6)
